Gene list: TG(20:1(11Z)/20:0/20:1(11Z))
Species: Homo sapiens
Database: Harmonizome dataset HMDB Metabolites of Enzymes
Link: http://www.hmdb.ca/metabolites/HMDB50376
Set type: metabolite
Association: protein-metabolite associations by manual literature curation
Measurement: association by literature curation

Genes (34):
APOA1 APOA4 APOA5 APOB APOC3 APOE CD36 CEL CES1 CETP CPT1A CPT1B CPT2 DGAT1 DGAT2 LIPA LIPC LIPE LIPF LIPG LPL MGLL MOGAT1 MOGAT2 MOGAT3
MTTP P4HB PLB1 PNLIP PNLIPRP1 PNLIPRP2 PNPLA3 PNPLA4 SLC27A1
